Organism: Sus scrofa
Source: Gene Ontology annotations
Aspect: biological process
Evidence codes: IEA electronic annotation

Genes annotated directly: involved in, IEA (4):
IGFBP3, SERPINE1, SLIT2, TRIB1

Further genes annotated to more specific terms (3):
- ADIPOQ (adiponectin, C1Q and collagen domain containing)
- GPER1 (G protein-coupled estrogen receptor 1)
- MYOCD (myocardin)

GO term: negative regulation of smooth muscle cell migration
Any process that stops, prevents, or reduces the frequency, rate or extent of smooth muscle cell migration.
Identifier: GO:0014912
Parent terms: is a regulation of smooth muscle cell migration; is a negative regulation of cell migration
Regulates: negatively regulates smooth muscle cell migration
Child terms with annotated genes: negative regulation of smooth muscle cell chemotaxis (1); negative regulation of vascular associated smooth muscle cell migration (3)
